Organism: Danio rerio
Source: Gene Ontology annotations
Aspect: biological process
Evidence codes: IBA biological aspect of ancestor; IMP mutant phenotype; ISS sequence or structural similarity

Genes annotated directly (5):
- fam111a.1 (FAM111 trypsin like peptidase A, tandem duplicate 1): involved in, IBA
- gcna (germ cell nuclear acidic peptidase): involved in, IMP PMID:31839537
- vcpip1 (valosin containing protein (p97)/p47 complex interacting protein 1): involved in, IBA
- sprtn (SprT-like N-terminal domain): involved in, ISS; IBA
- tex264b (testis expressed 264, ER-phagy receptor b): involved in, IBA

GO term: protein-DNA covalent cross-linking repair
The removal of covalent cross-link between DNA and a protein.
Identifier: GO:0106300
Synonyms: resolution of protein-DNA covalent cross-linking
Parent terms: is a DNA repair
